orexin receptor activity
Xenopus laevis, Gene Ontology annotations

Combining with orexin to initiate a change in cell activity.

Identifier: GO:0016499
Parent terms: is a G protein-coupled peptide receptor activity
Aspect: molecular function
Evidence codes: IEA electronic annotation

Genes annotated directly (2):
- hcrtr2.L (hypocretin (orexin) receptor 2 L homeolog): enables, IEA
- hcrtr2.S (hypocretin (orexin) receptor 2 S homeolog): enables, IEA
